Organism: Homo sapiens
Source: Harmonizome dataset Klijn et al., Nat. Biotechnol., 2015 Cell Line Gene Expression Profiles
Set type: cell line
Association: gene-cell line associations by differential expression of gene across cell lines
Measurement: gene expression by RNA-seq

High expression (1639):
CIAO3 AEBP1 LIG4 GFOD1 HPS4 RAG1 MT1X UHRF1 SMG1P3 PRDM10-DT SLC7A5P2 MIR4442 PKN3 RAG2 TRPM2 E2F2 SYNE3 PDLIM1 DOK3 N4BP3 SMARCA5-AS1 GPER1 ZNF608 TRAF3IP2 CRAMP1
HCFC1 LOC391322 SMG1P1 MIR636 LDLRAD4 GPR146 FADS3 TOP2B DECR2 GOLGA2P5 KCTD17 GRID2IP FAM193B RIMS3 STK38 PIK3AP1 RBM14 SNORD23 SRSF1 CHTF18 FPGS TTN LOC283922 E2F8 GUSBP11
PAN3-AS1 ZNF70 AGAP1 LINC01311 TCF3 TMEM183A PIK3R1 RAD54L TICRR POLD1 POLG TTC7A SMAD1 ZNF22 DDN MYO18A LOC100508782 MIR4292 TLE4 LOC728323 ZNF22-AS1 ZFYVE27 SLC7A5P1 RRN3P3 MEF2A
PROB1 CHAF1A POLM WIPF1 SRSF7 LRP5L CDCA7 FBRSL1 LOC653160 CDK20 LOC100506504 ABHD17B SMG1P7 DCAF1 NOP53 PAG1 DGKD LPAR5 BAHCC1 SNHG19 SPDYE1 NEURL4 SNORD104 PRKCZ ZNF852
MFSD11 CD72 SCARNA17 OIP5-AS1 PPP2R3B ADGRF3 GCNA SRSF2 RASAL1 CTCF SNORA57 IKZF2 HNRNPH1 SMC6 SNORD27 PPFIA4 SSBP2 NPFF SNORD97 TMPO-AS1 SNORD26 SHKBP1 MAPK8IP3 VPS13A-AS1 TMPRSS6
SNORD30 SETD1A CDK9 VMO1 ROCK1 LOC100128361 ZNF638-IT1 GAB1 PALD1 FAIM HASPIN STARD4-AS1 TTC5 TTN-AS1 SNORA17A FANCE PTMA RAD54L2 ABHD15 PIK3CD BARD1 BCR QRSL1 ZC3H18 APOBEC3F
MIR548D1 LOC100129215 GIGYF1 LMNB1 DYRK3 PRO0611 FBXW4P1 MIR548AA1 CLASRP NPIPB3 CNPY3 SNORD60 CCS PHRF1 LOC401127 ANKRD10-IT1 RBM15 LRRC8C VLDLR METTL22 LRIG1 DAZAP1 LOC100506248 SNORD36B GRAMD1A
EIF4A3 SPINDOC BACH2 THOP1 FBXO41 ANKRD36B RALBP1 QRICH1 KDM3B KLF16 PFKL NREP PLK4 EFCAB5 TP53I13 SNORD14C STIM2 DEPDC5 PER2 NUMA1 ITGB1BP2 SNORA26 EMC3-AS1 ZGRF1 CATSPER2
RAET1K ZBED3 INCENP ZC3H4 MIR590 HERC3 LOC100508329 MCM10 SNORD12C PRP4K TSC1 RGL4 DVL2 RBM15B SREK1 SSH2 ZHX2 LOC100134368 TSACC TUBGCP6 TFAP4 NADK ZCCHC7 MSI2 CELF6
SLC71A3P CCND3 ACRV1 EHMT2 SNORD94 DDX54 GBE1 CCDC87 RNASEL COPS7B LOC100506459 POLE SNORA24 SNORD46 ZNF646 ARGLU1 LOC642846 SNORD28 THRAP3 SNORD48 RBM12B-AS1 SDHAP2 MGC16142 TELO2 KYAT1
SNORD18A SNORA16A VPS13C RPUSD2 LOC100653061 ZNF575 PFAS HK2 MDN1 SLC41A1 MIR3153 LYG1 HAUS5 DDX41 LRRC37A2 MIR1254-1 LDLRAD3 PPIP5K1 SNORD18B MCM5 KDM2B SNORD110 ZNF428 RB1 KLHDC4
SNORD32A DPY19L2P2 SNORA20 HMGB2 LOC100652894 POLQ TAPT1 ZKSCAN4 CCNJ DDX12P PRDM10 PARP1 THAP11 SNORD20 MIR1226 MLXIP SNORD29 UIMC1 MCM3 ZBTB3 GPR155 SNORA17B RN7SL2 SRRD JADE3
POLRMT NUP62 CEP104 FBXL19 MCF2L2 PARGP1 NCBP3 RASD1 SRSF10 ZBED4 CHRNA10 TIMELESS GINS3 CAPN10 PHKG1 MID1IP1 TSC22D4 ZNF225 LOC202181 HNRNPDL ACP4 MIR4695 SAPCD1 SFI1 GNG7
SDHAP1 HSDL2-AS1 MSH5-SAPCD1 ATP8A1 SNORA13 ZNF346 MIR4271 KIF27 MMS19 CTAGE7P LOC100132287 E2F1 ABCA15P LOC730183 RFC5 SEMA6C RPSAP9 ZNF107 MED22 LOC100506235 LOC100505870 NSD1 RCBTB1 MIR1248 ANKRD10
ZFTA ARHGEF7 LOC644961 BRPF1 SNORD31 ZNF324B RAPGEF6 MSH5 ABCD4 WASHC1 GNA15 MAST3 NKAPP1 VWCE PINX1 ASIP TTLL13 TAF8 ADAM1A SLC2A4 PHACTR1 KDM1B STARD7-AS1 LOC100288123 BAP1
NRGN NPB ZNF785 TOP3B PSPN SPTBN1 VPS13B MIR25 CPSF6 NR2C1 PPM1K SYVN1 CFAP410 TCHP TTF1 GEN1 MCCD1 SNORD19 SNORD25 CTBP1-AS ESPL1 LOC344967 TRABD TONSL CCDC183-AS1
MIR1281 SNHG7 IL4I1 GPATCH8 ACIN1 SNORD54 ZBTB39 DAGLB CC2D2B ARL17A CBX4 DDX39A NSG1 UTRN TWNK SMARCA5 DOT1L TNFRSF13C ZFP1 SLC25A41 LOC100294341 SNORA5B GTF2H4 ATAD5 AASS
GEMIN2P2 NARF-IT1 TCF4 TTF2 SNORA81 SRSF3 CTBP1 SRRM5 AKAP8 LAGE3P1 SMG1P5 A1BG-AS1 HNRNPA3P1 LINC01134 KANK3 RBM5 SNORD50B SERHL2 CUL9 GTPBP6 SETD2 YEATS2 SNORA6 TTC16 CYFIP2
PI4KAP2 CCDC17 USP49 ARMH4 GNG13 UBTF RIOX1 C20orf96 PBX3 ACTR8 ALDH4A1 USP20 RBM4B SCML2 TMCO6 MIR4258 NIN BCL6B SAFB2 LOC100288162 PNN PAXIP1-AS2 HPS6 LINC00539 PROCA1
BORCS6 LOC100132356 ACSBG2 CCDC154 INKA1 HLA-L ZBTB12 MBNL3 MCM6 KIF15 ZBTB17 MCM2 SMARCB1 LOC100289230 CACTIN CHCHD7 NBPF1 APOBEC3D RBFA PRELID3A LOC100289511 WRAP53 C10orf95 ADNP2 GRK2
TIA1 PIK3C2B CSTF2T RBM12B QSOX2 A1BG CDC25A MED28 MYCBP2 HNRNPA1P10 CDK6 OFD1 RAD51D SAFB ZNF296 IQSEC1 TBL3 ELP5 HNRNPD SCAI SART3 CENPT XRCC2 HERC2P9 MYPOP
RFXAP SNORD119 ALDH5A1 PPP1R18 HNRNPA0 ANKMY1 FOXO1 LOC285819 TMEM131L MARS2 CROCCP2 GTPBP3 SLFNL1 MED9 DIPK1B MTF2 STARD9 RGS19 CXXC1 MIR3618 VAMP1 ZFP69 LOC100130357 SBF1 ANAPC2
CDCA5 ZNF519 DHFR CTDP1 LOC100291105 TYK2 HNRNPU C3orf62 GAB3 AHDC1 SNORD19B NLK SNORD88B RIC1 SNORA50C FERMT3 HERC5 SNORD2 SLC35D1 RRP7BP MND1 GDF11 YLPM1 NEU3 CCDC14
MAD2L2 ZNF837 DYNLT2 GCDH MMS22L GGA2 USF1 KDM8 ANKLE1 SNORD73A BEND3 PAXIP1 HIVEP3 TBC1D14 NFATC4 RCC2 SNORA63 LOC100128288 WDR18 ZZEF1 HELQ TFDP2 MYBPC3 CABIN1 SNORA48
CDAN1 C21orf58 CNOT9 BCL7A EEF2K PDCD11 MSS51 PPP5D1P MIR4517 ANP32A-IT1 EEF2 ATF5 TRAIP HNRNPL ARHGAP19 DNM1P35 LAT2 CRYGS H2AZ1 SH2D3C SNORD22 MTMR4 ZNF184 SNORD37 ATP1A3
MPP1 TAF1C CLASP2 MSL2 TMEM121 FAN1 LYSMD4 SNORD45B NLRC5 PHLPP1 LINC00115 SNORD38A HAP1 CNTROB SNORD14D NHLRC4 MIR877 SRRT NRN1L HNRNPA2B1 MDM4 SNORA9 ZNF792 AGBL3 KIAA1143
GUSBP2 SLC12A5 CEP85 LOC100130428 FGFBP3 ARHGAP45 NASP FTH1P3 SMA4 PATZ1 DUSP28 CHD7 RHOBTB1 STAC3 CREBZF SEMA3F-AS1 TMEM243 MIR4453 MYLK-AS1 MYB KMT2D CENPC SNORA4 ANKRD36C TAF1L
NME9 TRA2B SNRNP70 CDC45 HP11026 PIKFYVE NPIPB5 MUM1 CACNB2 HNRNPM STX18-AS1 ERGIC1 PHYH GDPGP1 SNRNP48 ARRDC2 SEMA4D UBA7 FUBP1 KAT6B MIR4751 PMS2P3 NOP9 RIMKLB ZNF57
ZBED3-AS1 BTBD18 PSMG4 HNRNPF SSR4P1 CHERP MIR1909 FREY1 BDH2 RBM5-AS1 TBP ZNF738 LSM6 FAM87B ZNF235 LOC100130172 ADM5 ATG4B STRIP1 SNORA21 UPF2 ZNF555 SLX1A U2AF2 GMEB1
DDX17 ZSCAN2 APOBEC3C SNORA56 SDR39U1 ZNF18 COQ10A PRPF39 COL9A3 RBM10 CEP152 ZNF493 RAVER1 ATAD2B YPEL1 SDE2 RFWD3 LRTM3 ZNF254 SPOUT1 TBC1D24 REV3L SNORA68 HDAC5 NARF
LOC283788 ARID5A POU2F1 RASA4CP PPRC1 DCP2 MYLK PCNA-AS1 NFYA MUSTN1 SNHG21 FEM1A MAPKAPK5-AS1 ZNF653 BUB1 SLC25A53 LOC646719 ZC3HAV1L BRD1 TIFA RAD51-AS1 C4orf46 MCM7 PIDD1 AKAP17A
CFAP73 GUSBP15 HCG27 LOC220729 HNRNPA1L2 HDAC10 TMCC3 SNORD55 SPTY2D1 MYC RUNX1 HELB ZNF671 CDT1 SNX32 CTDSPL2 RANBP6 NAT10 REXO1 ARHGAP19-SLIT1 PAXBP1 ZNF557 FBXO34 TACC3 OCLM
SERHL TUBGCP3 SRSF4 SCARF1 LOC100506713 CHEK1 SLX9 ZNF518A VASH2 SLC60A2 AOX2P TFIP11 C6orf163 WDCP EPM2AIP1 ZBTB33 SP4 MUTYH MEN1 MAD1L1 PTCD3 ZNF771 MIR943 LOC100289092 SRSF5
SNORD87 HMGB1 CACTIN-AS1 DHX15 LOC644656 CPSF7 ANKRD36 SNORA2C CCER2 ADA CMA1 RPUSD1 CLK3 TMEM39B YEATS4 CCT6A2P LOC439994 AGER MIER3 GCSAM KMT2E MEF2D LOC648987 PASK SIRAL2
STOX1 TUBA8 LOC728743 EBLN2 PTPN6 SNORD34 LOC100130856 SNORD24 LOC100129148 KIAA1958 DNMT1 NRF1 ADARB1 CCDC117 CDC7 DCP1A TBC1D4 FNDC8 TAF6L TRIR SLC2A5 DRC2 DNASE1L2 SNORD78 CLEC2D
WDR90 FAM117B WASHC2A SNORD67 TRIM34 TSSK4 SMG1P2 ZNF594 POFUT4 CASP8AP2 SNORD101 PDF SCARNA15 SRRM2-AS1 KDM4C TBL1X MIR3610 LOC646214 WDR6 SMARCA4 CD79A ACRBP CRY1 LOC100293704 POLE3
SNORA71C TMEM183BP RPL28 WDR41 LOC732360 WDPCP ALOX12 LOC100506458 SUZ12P1 TDG ANGPT2 SNORD45A SNORD59B ZNF202 ZNF618 DCTN1-AS1 PKMYT1 ADCY10P1 PPIP5K2 PCBP1-AS1 ASXL2 STARD7 RPS28 DUT SEPTIN6
RPLP1 SNORA51 HERC2P10 TPP2 LOC401052 RBM14-RBM4 PLEKHA2 DCK MPND MYO9B DDX51 LOC143188 SAXO6 TZMP1 SNORA64 SMARCC2 GDF9 LIX1L TRRAP CLK2 RHEBL1 SRP54-AS1 PBRM1 RNF138P1 LUC7L2
CCNF LRRK1 MIR3651 SNORA29 NRM MIR4741 SNORD56 GRK6 MAPKAPK5 BUD13 SNORD45C GP1BA ZNF445 PAN3 MTFP1 ZCCHC3 RNASEH2B GMIP ZNF644 SNORD12 SNORD100 MIR186 CCDC183 RBM38 ZNF17
TIMM23B LOC390806 LOC100652897 SNORA84 FEN1 RPUSD4 BDP1 CARD8 BRCA2 SNAI3-AS1 MCUB AGAP6 DDHD2 SNORD88C SGSM3 BCL2L12 TOPBP1 MAT2A KCNAB3 LYL1 DDX5 INO80 ZNF442 CD22 LILRB3
ASPRV1 SNORA5A ZNF417 SNHG4 SFPQ EHMT1 LOC285074 HEMK1 RCC1 TNK2-AS1 VHL LOC100129917 SNORA33 CCDC62 RGS16 ZNF830 SHPRH FANCA CYP2D7 TSSK2 LSM14B SLC4A9 CDCA7L AGAP5 ADO
INSR AARS2 SGSM2 EFCAB12 TMCC1-DT RSRP1 TMPPE DHX30 MTA2 EDC4 AK4 PCIF1 CORO6 CHKB-DT ORC1 FAM117A TAF5 TSNAXIP1 MIR1291 ILF3 LOC100129931 RN7SL1 SNORD98 CCDC69 CHKB
AGO3 IL17D ZNF782 ZBTB49 SNORD33 SLC25A42 NDOR1 DUSP1 SNORD10 DNAJC9-AS1 GALK1 PTBP1 PPP5C SUGP2 BTAF1 FCHO1 GPR75 LINC01560 APBA3 KTN1-AS1 PER1 XPO6 PDXP LOC283693 TTC31
TRIM52 JAK3 MGC15705 SNIP1 CHKB-CPT1B NCAPH EWSR1 RBL2 NUP160 CEP192 ZNF8 LOC100506127 DUS3L ANXA2R POLDIP3 CCDC12 ACTA1 ZNF574 MTHFSD DERL3 KDM3A TERT PPP1R12C SRRM1 C19orf25
MFHAS1 CCNT1 DTNBP1 ZMYM3 ARHGAP4 ELAVL1 EFCAB13 FBXO46 PCF11 ZNF573 PARP16 CLCN7 LOC642441 RTTN RERE SNORA27 C22orf39 AKT2 LINC01521 ZNF213-AS1 SETX APAF1 MIR4745 WAS MIR1279
LOC100147773 PRKCE GPSM1 EIF2B5 C1orf159 SNORD74 DCAF15 GUSBP4 LOC256880 MIGA2 FBXO31 ELP6 ANKRD17 H2AC12 RBM26 FOXD2-AS1 FOXO6 IBA57 HELLS SNORA55 TRIM27 PUS1 ASF1B UXS1 SPRN
GNMT MOB1A HIGD1B KRABD2 OSGEP ZBTB24 SASS6 LDB1 AMDHD2 MED20 ZNF485 NOL8 INE1 PIAS4 RPL18A FANCM CD74 SOX7 RNF123 HIRIP3 SNHG10 TMEM259 MIR5047 VPS18 LOC150776
PPP6R2 SNORD36C TINF2 CCDC124 UNK LUC7L SYNGAP1 PDPR NOP14 MIR1304 LOC100288778 SNRPA C10orf143 KAT2A REST INTS9 N4BP2L2-IT2 SNORA66 ALG10 LPAR6 RFX5 TLR9 ABHD14B SNORD36A NELFA
SNORD76 CAMKK2 SNORD68 ANAPC5 PGBD4 MFNG UBE3D GLRX SYNRG NRIP2 IKZF5 SOS1-IT1 SLC23A1 ZNF497 TOP1P1 CDK10 KMT2E-AS1 SNHG12 POLR1HASP MIR4722 TERF2 EZH2 DHX37 ATP2A3 SRBD1
IGFALS UBN1 MAPK14 SNORD38B SLBP IFFO1 PIN4P1 FRYL SNORD59A NPIPA1 ZBTB11-AS1 CPT1B MIR7-1 PRR3 LOC642361 ZNF436-AS1 MBD1 GANC CLDN20 METTL17 SENP3 SRSF6 WDR36 CENPP C1D
ZNF833P THOC6 DNAH1 LOC171391 INTS2 SNORD57 TEDC2 YTHDC1 INTS5 SNORD14E ARID1A MSL3 SAP25 POLR2A SFR1 ITIH4 KHSRP MYH3 MYLK2 EML6 ZNF77 SCARNA2 MIR4315-2 C12orf76 MIR3916
MZT2A GPATCH3 CLEC16A CHD9 NXF1 SRRM2 SPTAN1 BAG1 H3-5 KIAA1328 CLCN6 LOC90834 PKD1P1 GMFG MIR1306 NISCH NCKAP1L BMS1P20 NSUN6 SCARNA27 SNORD102 CLYBL ZNF407 RRP1B HNRNPC
TRANK1 TYMSOS TOB1-AS1 DTX2P1-UPK3BP1-PMS2P11 MIR4658 LEAP2 SIN3B CHST12 KDM5A POM121C UCP3 NKTR CLK4 MASTL DTL FAM156A KCNRG SLFNL1-AS1 POLR1H RSKR ATXN2L CYB5R5 GPC2 SCARNA16 NOA1
PNLDC1 SLC66A2 PNP NR2C2 TOP3A SNORD47 PI4KA ABRACL BTN2A3P CNTRL ZNF784 PLEKHO1 SHLD1 WASF1 SLC25A30 PLCG2 INO80E SEPTIN1 PMS2CL SEC14L1P1 PABIR1 PANK4 CCNT2-AS1 ULBP3 RCBTB2
ZC3H10 DIDO1 CCDC150 ZNF460 ING5 RFK APBA1 SMARCD1 MTMR10 DANCR ZNF263 CENPM PCNT COL11A2 LOC100287944 IMP3 STRBP ZNF84 CHAD LOC100506276 EXOG ULK3 ANP32A NPPA-AS1 ZNF767P
LOC100507419 CCDC157 PRMT9 ZNF317 SNORA75 RSRC2 ALKBH7 CIDEB ARHGDIB CEMP1 SNORD35A HDGF KIAA1586 PTPRCAP PLCL2 SNORD50A ENDOG NSUN4 SNORD35B LOC100507564 AKAP9 BFSP2 MIR647 CCDC28B RFC1
WASHC2C SMARCD2 SNORD49A PIF1 WDR88 REV1 ARVCF AMMECR1 CAMK1D AMN MKI67 OSCAR C10orf95-AS1 AFF1 MRI1 CLK1 ZNF619 CPNE2 METTL16 KMT2B HIVEP2 ZBTB40 SNORA52 NAF1 FANCG
WDR33 EIF3F CBFB DDX20 GHRLOS DGLUCY SNORA44 C9orf40 DR1 IFITM2 BMS1P4 PIAS1 SIRT4 CCAR2 RNF40 PPP6R1 LCOR POLA2 IDH2 UPF1 SRCAP SNORD103A MPIG6B SKOR1 ZNRD2-DT
MPST BRIP1 CATSPERE B3GNT2 WDR37 CDYL SFT2D2 CYBC1 DPH3P1 MED23 C1orf54 ACBD7 LINC01347 PHF11 GRK4 THOC3 CDK3 PHKA2-AS1 SNORD15B RTCA-AS1 ZNF586 ABHD18 POLR2J3 ADAT2 CDK2
LINC00999 LRRC37A4P MIR210HG SEPHS1 ZC3H12B ZNF439 FRMD4B NUP50 RNF34 ZNF292 TARDBP PM20D2 TUBGCP4 CCHCR1 ESAM HNRNPA1 POLG2 SNORD65 LOC100270804 DCAF16 FAM76B OGT TAPT1-AS1 SYNCRIP POFUT3
ACD SNORD81 PTK2B PDP2 TMPRSS9 MED1 SRSF8 ZNF443 TRIM38 MPHOSPH9 CBX5 LOC100506321 LOC389765 SYMPK RECQL4 SETD1B POLR2J2 TYW1B ZNF100 ASH1L-AS1 BLMH ZNF598 LOC100289561 SMARCA2 SUPT16H
CPAP TMPO FKBP15 RAPGEF1 TBC1D10C CHST7 CHD4 NPIPA3 PTCH2 RNF113A MIR4707 GPT2 NAGPA-AS1 BCS1L TRIM78P FNBP1 TRPV1 PPIH PRPF38B PPP1R8 MIR3064 SNORA61 LAPTM5 GNRH1 PHKA2
LSM11 ADPGK-AS1 GNL3L SNORA71B DHX16 RNPS1 KANSL1 ZNF426 CEP83 ELF1 NUP188 TMEM220 RASGRP4 MIR3940 TNFSF4 RPS9 NUP210 C3orf49 EDEM1 TLE6 DCLRE1B PMS2P9 ZNF121 PDE6D WWC3
ZNF276 PRPF19 AKNA CRLF3 PRR22 SCIMP CTC1 CFAP44 NDUFS7 ATXN7L2 NPHP4 GHRL ETV3L SEPSECS-DT RNFT2 RPS17 SNORA62 WDHD1 LOC100506124 GATAD2A LIPT1 MIR4426 PCLAF PRDM15 MATCAP1
VPS13A SELENOO APOL3 NBPF11 TRAPPC10 ZNF395 NUP93 NFYC-AS1 SMARCC1 BLM ZNF273 LRP8 NUDT1 RSBN1 NOD1 FKBP5 SNORA69 LINC00938 MIR621 CARD8-AS1 SNHG20 TGS1 LCT ELFN2 ZNF398
AKAP8L CLUH ENTPD1 HBEGF ZBTB48 FAAP100 MIR3917 HELZ TRIM22 LINC00852 PGM2 SPIN2B SNORD43 USP30-AS1

Gene list: NALM-6
